RVE1 (AT5G17300) (part 2 of 6)
Arabidopsis thaliana, AGRIS AtRegNet

DAP-seq targets, PMID 27203113, continued:
AT5G43066, LDA, AT1G55280, AT4G06619, AT3G46600, AT5G04080, BRK1, NAC046, RKF2, AT1G13605, AT1G49790, AT3G48550, HAT9, ATRPAC42, AT3G25719, AT1G75740, AT2G39710, AT4G21880, AT3G01472, CML38, AT4G06676, AT3G61490, NUB, AT4G36860, RPB5C,
AT2G41200, TSB1, ELP, AT1G45110, AT1G47380, AT1G55207, AT1G78500, AT1G61240, AT3G18777, PYL12, AT2G37980, AT4G16710, AT3G44810, SAUR36, AT5G55970, AT5G27925, AT3G61920, AT3G59120, AT1G17130, AT3G17450, AT4G04420, AT5G09975, AT5G41310, AT3G08920, AT3G28715,
EXO70A1, AT3G22530, AT3G30390, STN1, AT3G09160, OXS2, AT2G19440, UGT71D1, AT2G23910, AT5G41850, AT3G11165, AT5G01570, AT4G27700, AT2G31432, DMT2, AT5G19800, AT5G27345, BGLU14, EHB1, AT3G04020, AT5G05120, MENG, CRK3, AT3G56810, AT3G29796,
RAB18, FH4, IAA6, MYB67, AT4G10290, scpl22, AT5G16920, RR21, PUM21, PYD4, NIC3, AT1G11915, AT2G10555, AT5G45450, AT3G62422, AT5G60750, AT5G48270, AT3G24750, GA2OX8, AT3G31990, AT5G07620, AT1G35780, PAP25, AT5G21378, AT1G35180,
ETO1, AT4G04730, EIF2, DOF2.4, NIH, WPP1, AT3G33528, EMB1270, AT3G16940, AT1G34360, NP1, ZPR4, AT2G14206, SYP112, AT2G05830, DIP2, FAH2, AT1G62630, AT3G26850, AT1G57710, RLP42, EDA36, AT1G05150, AT1G44125, PUX1,
AT5G56544, AT2G04180, RLP7, AT1G35700, EXPA16, AT1G18540, ATCHX8, AT4G01671, GA2OX4, TCP8, AT2G05190, AT2G22482, AT5G14690, AT4G27740, AT5G40981, FLS3, AIL5, AT1G01240, AT4G05630, CPK32, UMAMIT45, AT5G29624, RR23, AT5G40150, AT5G64010,
EBS1, MES7, AT2G20142, UCL1, AT2G16015, NPC2, AT2G27590, MIOX2, CAT9, AT5G10504, AT4G09100, AT5G30942, AT1G21140, EDA39, GH9B5, AT3G09035, AT1G52190, PUX4, AT1G77160, AT5G12900, MTO1, MAKR6, AT1G76720, AT2G19840, HESO1,
CPK21, AT4G24320, REV, AT5G46260, CID11, AT4G32790, PIT1, AT5G13500, SWI1, AT3G03590, AT5G41450, AT1G61165, AT1G42320, JMT, AT1G65080, AT1G19835, AT3G46206, AT2G04060, THI2.2, AT1G15920, EXPA12, AT1G75670, MSL9, IPT8, SS3,
AT2G22802, AT5G18420, AT5G18900, AT3G16160, AT5G33393, OPT8, WRKY50, LBD24, AT2G11970, STP2, AT3G21390, AT5G26890, OVA1, AT1G60340, ALPHA-SNAP1, RSL2, AT4G21192, AT4G08347, AT3G15480, AT3G19920, AT4G30050, AAP8, AT5G33253, AT4G14460, AT3G05950,
AT1G19060, AT3G13560, AT1G35745, AT2G32210, AT4G11355, AT4G12750, AT5G29090, AT4G39290, AT2G07200, AT2G48075, AFO, AT4G11655, AT1G59880, AT3G19055, AT3G45070, AT4G16530, AT4G23500, AT4G34960, AT1G72900, ILL5, AT5G51650, AT5G62750, NF-YC8, AT2G41178, NRT1.1,
AT5G28497, AT1G49330, AT5G14730, AT1G61030, AT3G11850, AT4G15990, SAG13, AT3G42786, LHT1, AT2G05647, AT3G07230, AT3G19400, AT1G01250, RR20, AT5G37475, AT5G51560, AT4G08660, AT5G02450, RTV1, AT4G33080, AT4G29240, MIR426, AT3G57460, AT4G20810, EDS16,
AT5G57010, AGP1, MYB0, MYB10, PIP5K1, AT1G69590, AT4G10730, SIRANBP, AT3G30520, AT5G08695, AT2G15260, AT3G61370, AT5G46877, AT3G30280, AT4G38700, AT1G04645, RIN4, AT2G44330, YUC4, AT1G11265, AT3G31475, AT3G05937, ERDL6, PPC1, RCK,
AT3G16330, CYP705A33, AT1G07870, IMPA-4, AT2G25370, AT1G32520, FLS1, AT3G28900, LCR46, AT5G53592, AT2G03330, CSLA01, ZTL, AT4G33666, AT5G60380, IRX14, AT2G40711, AT2G13230, MLP28, AT4G08991, AT3G48185, AT1G08890, AT1G66045, AT2G07090, AT3G44718,
AT1G35590, AT5G27820, NGA2, AT2G04190, AT3G55070, MYB83, AT2G25760, AT3G46280, AT3G42047, AT4G16190, AT1G69080, AT1G78030, AT2G15340, BRG1, AT1G66180, AT2G05914, AT5G45690, AT2G14350, AT1G42440, BGLU21, Lhca5, CLC-C, AT3G11960, LCR57, CYP79A4P,
AT2G18115, SZF1, AT1G36680, AT2G35585, AT2G03955, AT3G22810, AT5G58420, AT2G13690, AT5G12940, AT5G51470, AT2G34810, AT1G67270, DEG11, ASL1, AT4G08960, AT3G42182, RHF1A, SCRL2, AT1G05835, AT3G11690, AT4G15610, PMSR4, AT5G55560, AT5G52901, AT3G31905,
AT1G71250, AT3G58390, SYP71, AT1G58060, AT4G12900, AT2G29610, AT1G42525, RTFL11, CYP718, AT1G08110, AT3G48140, NRT2.4, SAT32, MYB61, PSK4, AT5G22520, KICP-02, DIR6, AT3G42535, E12A11, AT3G55960, OTS2, AT3G60328, OFP5, PUM11,
CYP706A3, WRKY36, AT2G05800, NAC012, WRKY64, AT5G34861, AT1G13470, AT3G25810, TUF, AT4G33070, AT1G26970, AT2G28780, AT1G60410, TAA1, BGLU6, AT1G44674, AGD1, BGLU43, AT1G53400, AT5G16120, AT5G22140, AT3G62907, AT1G10410, AT2G11240, AT1G43320,
SVR3, AT5G12950, AT5G35802, AT3G51400, MAP70-2, AT4G14730, EMB2296, AT2G41270, AT1G78890, AT1G43570, AT5G43020, AT3G47490, AT3G06480, BGAL5, APR3, HDR, PI-4KBETA2, AT2G29880, LTI78, AT5G38400, CRK5, AT3G63233, AT4G27130, AT3G49100, AT4G26190,
MCCA, AT1G55660, AT1G33870, AT4G21950, AT5G28641, AT3G20920, AT1G13820, AT4G37810, AT1G49730, AT2G26690, CYP735A1, AT3G19895, BPA1, AT2G14020, AT4G02030, ALY1, AT1G21550, AT1G75160, UPL7, BGLU4, AT1G47340, AT3G18700, FRD3, P4H2, AT1G33250,
AT1G10652, AT4G13580, AT3G52605, AT5G28010, AT3G18779, AT3G27360, RABE1c, AT3G44800, TEM1, MFP2, AT2G04210, AT1G61200, AT5G63500, PPX2, AT2G30090, VIM5, LBD18, AT5G01365, delta-ADR, AT2G19180, AT4G39240, BAP1, AT1G08310, AT3G13410, AT3G43431,
AT4G08691, AT2G05518, AT1G52315, HTB9, AT5G52650, emb1417, DMP2, AT2G48100, AT5G50000, AT1G22000, BLOS2, AT3G11160, MYB41, EIF3A, AT5G20780, AT5G53750, AT1G17940, AT5G54480, AT5G51830, AT1G44940, CFM3A, AT5G15400, AT3G21620, AT5G35405, AT2G02050,
AT1G30440, emb2394, AT3G48820, PBS2, VPS20.1, PUM12, AT1G71140, AT5G27900, AT5G44690, AT4G37700, AT4G11300, AT5G25800, MFDX1, AT3G56290, AT4G04360, AT2G02570, HCF153, AT2G05200, AT1G65870, SNRK2.9, MYBR1, SK9, AT1G70600, AT4G28420, AT4G08953,
AT5G51680, AT1G68330, EDA1, GSTT1, PUM10, PGSIP8, AT2G39860, AT5G50370, AT3G30380, AT4G18340, AT4G17930, AT1G48745, AT1G76370, ABAP1, AT4G34272, GME, AT3G42930, ML3, AT1G02370, AT2G21440, AT4G16540, AT4G13690, AT3G42810, ROPGAP3, OXA1,
SLO1, AT5G43230, AT2G06290, AT3G44190, AT3G28800, LHCA4, AT5G55050, AT3G29636, AT5G23700, AT2G15910, DAYSLEEPER, RPA2, AT1G64385, AT1G62660, F3H, AT2G01913, RCAR1, AT3G19274, AT4G37290, AT5G57210, AT5G28160, AT5G53490, APC10, AT4G19530, NET1A,
ZML2, AT5G28910, UBP15, EMB2730, AT4G14743, AT1G21670, LBD13, MEE55, AT2G47550, NYC1, AT2G44660, AT5G18550, TPPC, AT3G27250, AT1G02110, J8, MIR403, AT1G69090, AT4G27597, ATHB54, COPT6, RLP16, EPF2, TPPI, AT5G45320,
BSU1, RAC3, WRKY55, AT5G09850, ROC1, NAC103, PRS, AT1G78480, AT1G20500, AT1G11960, AT5G52810, AT5G43180, AT3G47295, GA3OX3, AT5G47229, AT2G16580, AT5G35073, AT1G33370, AT3G61290, emb1796, YSL4, AT5G41660, AT1G28281, ABI3, AT3G56330,
AT1G67520, AT5G42930, AT5G64341, PC1, AT1G57810, CPISCA, AT1G10720, AT1G56390, AT2G28480, AT4G14368, ABCG20, AT5G62865, AT5G42190, RGF5, AT4G36770, SDR4, AT3G29520, AT3G28250, JAZ8, AT1G28080, CRK25, AT2G16030, AT5G27885, RKL1, AT2G37200,
AT1G61920, AT3G18930, AT2G03900, HB-12, AT2G11670, AT2G39805, Tic20-V, AT3G22690, AT2G12385, CYP38, AT4G22090, AT5G61630, AT1G53690, AT5G49525, GSO1, NF-YA5, AT5G49470, ESL1, AT3G12981, AT1G66010, PDK1, AT2G24880, AT3G43352, AT4G19452, TRM17,
FAC1, PEX11E, AT3G22057, AT1G54445, AT3G18560, AAO2, AT2G40116, RMF, AT3G46340, AT3G62320, PPI1, AT3G48510, PPD1, EGY1, AT1G79170, SAC51, AT1G32360, MIF3, AT4G02370, MYB43, AIR12, RD21A, AT2G20619, AT1G31050, AT5G34851,
AT3G24513, AT1G52050, AT2G01480, DRP4B, AT5G35601, AT3G29060, AT5G49600, SS2, AT1G21950, SDH2-1, AT1G48800, AT4G00940, AT1G03830, RGL3, ADS1, TWD1, BEL1, AT1G55090, AT1G17430, AT5G28070, AT4G06648, CAF2, AT3G45690, AT4G22960, DHAR3,
AT3G03580, AT3G01360, AT1G62210, AT2G21120, HVA22J, BRU6, ACS5, AT3G45050, PP2A-1, AT3G15750, NDT1, AT5G28892, CKX3, AT5G65380, AT5G56140, APS4, AT1G22230, AT3G12020, AT2G47120, AT1G27200, ABR1, AT2G17880, SRO5, AT4G24860, RANBP1,
AT3G44280, CRK13, AT1G68250, AT1G36732, AT4G13760, AT5G48860, AT2G43660, AT3G10430, GlcNAc1pUT1, AAP5, EMB3108, AT1G76270, AT3G15680, AT4G39675, AT2G43260, MEF3, AT3G30721, AT3G17050, HEMG2, PAP26, AT5G15810, AT4G11945, KNAT7, AT5G38975, MAA3,
AT1G62770, AT3G43120, AT3G54240, AT4G04520, PP2-A5, AT4G09468, AT4G15270, AT5G41690, AT3G60490, IDD4, AT1G70581, AT1G15670, AT2G31140, AT4G16960, AT4G26240, CAX1, AT1G67950, AT5G20500, AT1G20270, AT4G04925, AT3G21470, AT4G13611, TEX1, PG1, WRKY13,
AT2G40680, RPP27, PG2, AT4G12545, TAFII15, AT5G24690, NIA2, AT5G27990, AT3G29647, AT2G01060, RPB5D, TET16, C4H, PID, VDAC1, AT5G44575, DET2, AT4G34810, AT1G02300, MPC, AT2G37440, PAN, AT3G43100, NFXL2, AT3G45810,
AT2G11950, CLT2, AT1G73390, PRK5, hemb2, DA1, AT1G48330, AT5G54530, HL, AT3G48120, AT3G63460, IMB1, HSBP, PREP2, AT2G02520, AT2G23870, RUG2, AT4G22800, AT4G12950, CYP96A7, RD21B, AT1G80910, AT5G66816, GH3.4, ROT4,
CAX4, AT1G17930, AT2G16380, AT3G52790, AT1G60460, AT3G60700, DEG8, AT5G25490, AT5G05450, GA2, GLIP6, AT1G63920, ICME-LIKE1, AAE18, AT5G07670, AT1G33950, AT1G68160, KAN2, AT1G63740, MED31, AT1G66800, AT5G41810, AT2G40200, CYP71A14, AT5G44410,
EDA14, AT4G08720, AT3G09110, AT2G30220, AT1G73930, AT2G13295, AT1G13607, AT3G52030, AT2G18969, AT2G20670, AT1G16750, AT2G32340, UBC20, CRF7, AT3G29330, AT1G75490, AT2G46620, AT4G13490, AT1G20990, AT5G28937, IQD26, NUDT8, AT4G20000, KCS20, AT2G14600,
AT1G77930, WRKY27, AT3G28157, AT2G34800, ROPGEF8, AT3G29034, TIFY10B, HB-2, AT4G26030, MIF1, AT3G05980, AT4G39960, WAVE5, AT3G31373, AT1G33840, AT1G61650, AT2G16900, AT5G38000, CAT3, AOX1D, AT5G40320, AT2G03500, AT3G05545, AT3G54580, AT1G71370,
AT2G21780, FLR1, AT5G20110, AT4G35120, AT5G39570, EIL1, RAP2.4, AT2G07042, AT3G25610, CRK33, AT2G04480, AT4G08876, AT1G20600, AT5G62370, AT2G20010, AT1G66310, AT2G34540, FRO3, AT2G05915, AT1G55760, AT2G04900, AT1G72180, AT1G61990, GSTF2, AT4G23470,
AT1G26921, GBF6, MIR160b, AT3G50230, SKS2, AT3G16560, AT3G15250, AT1G76570, AT3G18500, AT5G28823, ARR9, AT1G73980, BSK11, AT1G29670, AT3G19500, CYP51G1, AT4G26385, GUS1, AT4G12010, AT3G43430, AT3G30834, AT3G20395, DD46, ABCB28, VPS34,
FRS10, AT1G05550, CCS52A2, CPD, ANNAT1, SNL5, LCR6, AT5G46873, JLO, GAMMA-TIP, PPCK2, AT5G10110, MYB57, AT1G02470, AT2G17460, PEX5, CIPK3, BOR5, KAT5, AT3G30250, AT4G37830, AT1G06480, AT3G05260, AVA-P4, AT4G03063,
EXL2, CSLG3, AT5G35240, AT3G15830, AT2G04250, AT1G72270, AT1G27820, WRKY4, HMT3, AT2G18590, AT5G17795, AT5G30495, SHR, EDL3, AT2G31018, AT2G01818, AT5G43740, AT1G27170, AT5G38240, AT1G17960, AT3G30540, AT5G39450, AT1G52900, AT3G49510, CYT1,
AT3G62000, ECT9, AT2G06845, AT1G21560, AT4G07990, AT3G47940, WAVE2, HVA22K, NIG1, AT4G09710, AT1G63720, ACO1, AT5G45630, GSL12, AT3G31312, AT3G62950, AT4G04750, AT4G36925, AT1G60010, WAVH1, AT5G08240, XTH1, TO1, HVA22E, AT1G48090,
AT4G35720, AT1G49580, AT1G03620, AT4G02100, AT1G30740, CPL5, AT5G42000, AT4G25150, XTH4, AT1G74458, AT1G48950, AT1G75530, ATCAD4, AT2G29020, bZIP23, AT1G16000, FMA, SRP3, AT1G49560, ABCG25, AT1G35990, EDA35, UBC12, AT5G63290, AT4G29120,
TAO1, AT1G20470, AT4G31875, APL2, AT2G31210, AT3G51250, AT1G71360, WRKY21, AT1G56242, CYP72A10, AT5G25600, AT3G43540, AT5G55900, AGL61, PEPC1, AT1G36210, AT2G13520, AT2G12950, AT5G26070, AT5G37960, AT2G41870, PHT4;2, AT2G04500, SETH5, AT3G21670,
AT1G45163, CRF6, AT1G12070, AT2G28220, ESE2, FBA6, AT1G20790, AT1G29720, AT1G43675, AT5G19090, AT1G09680, AT1G21520, ZIP3, AT4G08990, CYP705A24, AT1G35516, CYP76G1, AT4G14103, G6PD5, PUB15, TRM20, MSRB9, AT3G25590, AT4G18465, AT1G52120,
BIG, AT5G54585, HDA9, NRPE7, NAT7, AT4G33865, AT1G31110, AT1G71450, CDC20.3, AT1G09010, AT1G56612, SCL5, HB26, OWL1, AT1G58410, AT1G37113, AT5G56325, WRKY46, AT5G45113, AT1G03730, AT1G24420, AIR3, AT5G27920, AT2G19390, AT4G32000,
AT3G48860, AT1G68700, scpl29, AT1G02228, SPL, MAN5, AT5G57200, AT3G13250, AT2G21290, AT4G09731, TTN5, AT3G26750, AT5G40290, CAM4, AT4G02733, AT4G03965, AL2, MEE47, PERK10, AT5G35810, TPS5, CLE6, AT2G24748, SGB1, AT1G27580,
SBT4.12, AAO3, AT3G55170, AT4G30800, SCE1, AT2G15830, GH9B9, RAS1, AT5G24610, AT5G01280, AT2G03010, HMGB2, ADH1, PRXCA, AT1G50450, AT4G06534, AT1G04880, DFL2, AT1G04790, DG1, AT2G04220, AT5G54030, SAMC2, AT1G49460, AT5G26286,
AT2G12780, AT5G15700, AT2G26695, GLP9, RLP6, GSTU26, AT5G60590, LCR62, OXA1L, CNGC14, DUO3, UMAMIT43-psi, AT3G45620, MIR853, AT5G07040, AT4G31320, AT1G57650, AT1G76240, ATB' GAMMA, AT1G36640, AT5G04810, AT1G77520, AT3G14280, OFP7, AT5G17930,
CYCD4;2, DOF4.3, LCR81, AT1G33900, ZWI, FLS6, AT5G62110, BZIP24, AT3G27590, CYP94B3, LCR11, AT3G09860, AT2G06880, MGT3, AT5G39430, AT2G36730, SPPL4, ABCF3, AMY2, AT1G61780, AT1G57530, ROC2, PUM15, AT3G22250, AT2G33200,
RAB8C, AT1G43180, AT2G03291, SSP, MIR169n, AT5G02650, AT1G05250, AT2G18938, AT5G37442, AT5G61970, AT1G60670, AT2G23530, CER1, MEMB12, AT4G03710, AT3G02080, AT4G34555, LBD29, AT2G24400, AT1G41760, AT5G27280, OSM34, AT1G56610, AT1G32430, HB33,
PROT2, UBP1, NAC025, SPL2, AT2G15250, AT3G48440, MSH3, AT4G27270, AT4G30390, OTP84, BBX15, ATCES1, AT3G49765, AT1G11150, AT2G39415, FEI2, AT2G07220, AT3G52500, AT2G21210, AT5G28288, AT5G43550, AT5G15740, SKB1, CKL6, AT1G58248,
RPS6, AT1G35960, KUP6, ESE3, AGP2, AT4G08351, DREB2A, AT5G44860, GATB, AT1G72540, AT5G41730, AT2G24510, AT5G35910, AT3G07510, AT4G00124, UMAMIT25, AT2G10110, NPH4, AT3G07470, AT5G04690, AT1G51970, AT2G20463, FZR3, CYP71B2, AT3G17680,
AXS2, AT3G42570, AT1G41820, NAS4, AT2G21300, LPR1, PHT1;2, AT1G11640, AT3G20820, AT1G22060, VAL3, AT2G35345, AT2G16290, AT5G48750, AT4G02300, AT4G08263, AT2G26790, AT1G14780, AT5G40800, RL3, AT1G12590, AT3G16850, AT1G42980, UBP1B, AT3G58080,
AT4G12230, CLE7, OPT3, TOPP9, P1R3, XTH26, AT1G36060, UPB1, CYP71B22, AT3G55650, AT2G46690, AT4G38370, AT5G01470, AT2G20350, AT1G53430, AT3G24870, scpl10, AT2G07110, AT3G09690, TIM17-3, AT4G17098, AT3G13010, AT1G50954, AT1G70985, AT1G80831,
AT4G10790, ASG1, AT3G52860, AT2G22060, AT2G44940, AT4G13885, PAL2, TCP17, GSL05, NAP1;1, AT3G18291, AT2G28280, AT3G24450, AT2G11400, AT1G36090, COP8, AT3G43500, AT4G14165, ATE1, AT4G02487, AT4G35670, AT3G29153, AT3G55470, AT3G50210, NUDX23,
AT4G23370, AT1G32740, AT3G17380, AT3G59210, AT2G25280, AT4G17718, AT2G10930, FRO2, AT2G01755, TUB5, AT2G23370, CW9, AT3G27025, AT5G02430, AT2G05330, AT2G27430, AT1G65270, PAKRP1, AT2G05750, AT4G39470, AT1G02460, AT4G33490, HDG7, AT2G24830, QRT2,
AT4G23882, AT1G02260, AT5G54365, CML37, AT4G22217, AT3G25680, AT1G02660, AT1G76994, EXT3, AT1G44050, AT1G77145, AT4G39380, AT1G30630, AT2G28570, AT5G55400, AT1G71710, AT1G55700, AT2G10605, AT3G07350, AT4G29780, AT3G23370, AT5G16453, AT2G38255, AT4G01670, AT3G01328,
emb2458, MYB68, MLO2, AT4G26620, NATA1, AT4G26375, AT5G54710, CYP94D1, ATGA2OX3, SWEET8, AT4G38100, AT1G47910, TIL1, AT1G62010, AT2G13080, HAM2, AT1G56320, GPS1, ACX6, GAE5, RHS6, CORI3, AT1G04171, AGL97, AT3G43635,
GIK, AGP22, AT5G28850, AT2G23330, MPPalpha, AT1G43680, AT5G45230, AT3G48208, AT5G03610, AT5G15190, DES1, scpl35, AT2G27520, AT3G43180, ACT4, CXIP2, bHLH34, AT5G23575, AT3G15115, DEAR3, AT2G40480, TRFL2, AT2G32630, ERF11, PP2-A4,
AT2G18490, AT3G61118, AT5G52880, VIM2, OFP12, AT5G37381, PP2-B12, AT5G19025, AGP7, AT3G20557, AT4G14290, PHOT1, AT1G64260, AT5G10580, AT2G28720, UGE2, AT3G54190, MT2B, AT3G19340, AGP10, AT5G46950, AT1G11175, AT2G04440, AT4G38052, AT5G12980,
AT1G61060, CYP96A5, GRP14, AT2G06555, AT3G58270, AT4G32915, AT3G02610, GSA2, CYCA3;1, AT2G15880, AT4G07664, APX1, PANK2, AT5G28550, RUS6, AT3G28695, AT3G28855, AT2G06985, AT4G06658, AT4G34150, AT1G36070, AT4G00600, ADK1, AT5G55860, AT1G26610,
MAPKKK21, AT1G53410, HINT 2, AT1G70380, PUM2, AT1G33740, LARP1c, AT2G19146, YSL5, PARVUS, ALN, CHR4, BCS1, AT5G17470, AT2G21850, EMB2771, AT5G28065, AT2G29220, AT1G52140, BOA, AT3G05940, QRT1, AT1G35420, VLN4, AT2G40085,
AT2G23060, ENODL1, AT1G71470, AT2G19080, AT4G21620, AT5G49280, BPC1, WAG1, PHB2, BZIP28, SHI, AT5G49370, AT4G07340, AT3G51280, AT1G75170, ML1, AT3G50840, AT3G29185, AT4G33980, AT1G61100, AT5G34841, AT1G06710, IDD14, AT4G20840, AT5G01050,
AT2G02960, RPP8, PUB9, AT5G06125, AT1G15890, AT3G42320, AT5G04420, LFY, GOX1, AT2G46560, AT2G37580, AT1G48660, AT5G43211, AT1G75360, BLH2, AT2G26240, AT1G20820, AT4G06639, AT4G25830, AT1G28600, AT5G29029, GYRB3, HBI1, AtSPO22, ABF2,
MEE38, AT2G15670, AT5G04120, ARF16, AT1G27213, AT4G19720, AT1G53420, AT3G27835, KCS12, AT4G33560, AT1G36406, AT5G38130, HSFB2A, CYP79C1, CRK38, AT4G12432, RAN4, AT1G05120, TUB8, AT5G40450, AT2G26470, J3, AT1G20180, AT1G36480, EIF4A-III,
AT3G29300, AT2G31410, AT4G05070, AT2G18150, LUP2, AT5G10150, AT2G05765, AKR4C8, AT5G27530, AT2G44210, AT3G22290, MNS2, AT3G07340, AT3G20590, E13L3, VAR3, LCR66, AGL53, AT5G21110, tny, AT3G20362, AT3G12510, AT1G48598, ATG18H, AT2G20080,
AT5G47350, APS1, NUB1, CDKB1;2, PTB2, MKK10, AT2G05760, MAP65-1, AT1G37120, AT5G37210, LSH4, AT3G44215, AT5G56190, AT3G16020, AT1G57670, AT5G02680, AT2G07160, AT4G36610, AT3G23605, AT1G35535, AT2G35742, AT2G06540, TPS11, AT1G56233, AT5G55410,
AT2G38090, MYB119, AT1G34640, PYR1, AT3G57250, GBF1, AT5G38750, AT4G22545, AT2G32730, AT4G02490, WRKY6, PARP2, NUDX19, NUDT9, APS2, AT5G29762, AT1G63295, AT3G15490, PSK3, AT2G33205, AT3G43175, AT5G53070, AUG6, AT2G25300, AT3G54570,
AT2G44430, AT5G48700, ASF1B, AT1G64300, GSTU12, RGE1, AT5G22580, NAP1;2, MIR849, AT1G68500, CYP81D6, AT1G79070, AT4G04070, AT2G41960, AT3G02220, AT2G19130, AT3G29075, AT1G09690, AT2G22320, DAD1, RMA3, AT3G30813, AT5G04045, AT5G35336, FAP2,
NF-YB1, ESC, WIP2, AT4G33710, AT1G23750, BGLU33, AT1G62450, PAP11, LHY, AT1G36185, AT5G38710, PAP6, TFIIB, Hop1, AT1G30350, PAE2, PnsL1, AT5G40000, AT5G16100, AT5G35416, AOC2, AT1G69910, AT3G55720, AT1G68735, AT1G54280,
AT1G72620, AT1G32760, FYD, AT3G49220, PLT1, AT5G25950, AT5G06400, EHD2, AT5G26320, AT5G30584, AT5G63930, AT2G34170, AT5G40130, ABCC10, AT5G57790, AT1G69510, PUCHI, AT1G68585, AT3G22492, AT1G75510, AT5G08650, PME2, AT3G28200, VGDH1, RD22,
AT5G47950, AT5G35777, AT5G41530, AT1G60320, SFR2, UBC35, AT1G04680, AT5G35495, STO, AT1G52700, AT3G45180, CEP2, PIP3, AT5G39010, EXT4, SCRL13, AT1G78010, AT1G11740, AT4G17486, AT4G08033, AT5G34854, AT2G28120, AT4G19160, PRK1, AT3G28140,
AT3G06090, AT5G08510, AT2G17960, MEE59, AT4G07920, CYP76C5, AT1G45688, AT1G23620, MYB96, AT1G61300, AT5G44730, AT1G32710, AT1G27480, CYP88A3, AT1G52695, AT3G19940, MAKR3, AT1G34110, LUG, CYP71B38, UNE2, AT4G06521, RPN12b, AT2G27950, AT1G19400,
AT4G25610, AT3G05193, AT5G59680, SWEET1, WRR4, AT1G30550, BZIP9, AT1G80850, AT3G09620, AT3G05727, AT1G31440, AT4G38090, IDD12, AT5G15120, AT3G15870, AGP6, AT1G15800, GALS1, AT2G28770, AT1G20230, PIL5, AT1G10820, AT4G37685, NAS3, AT1G76070,
SWEET3, GRXS13, AT2G06500, CRK39, SHN3, AT4G10430, AT3G29260, AT4G22770, ALDH3H1, AT4G22400, AT1G30280, AT3G62350, AT3G12100, CYP81D2, AT3G29180, AT3G13030, AT1G79520, AT2G07630, AT2G14045, AT3G29781, NTH2, AT5G22080, AT2G05580, AT5G58530, AT3G33151,
CHR11, PP2-A11, FDH, KCO5, GPX6, bZIP5, AT1G04480, IPT3, AT1G69190, AT2G44020, IPT7, AT2G01840, BT4, AT3G50755, AT4G28460, AT2G42330, AT5G40410, AT4G22790, AT5G48020, AT2G02060, BZIP60, AT3G21481, AT1G05920, AT2G05920, AT5G13980,
AT3G01319, AT4G14548, AT1G54575, AT3G07460, VAMP714, AT2G19940, AT3G17120, AT3G48650, AT1G27020, LBD37, AT3G21351, AT4G00130, GIP2, AT1G65140, AT1G63230, B ALPHA, AT4G06684, AT2G14846, AT1G51870, AT3G13940, AT4G17860, AT2G46900, ROPGEF14, NRPD2B, REP,
PP2-B13, AT2G19385, AT1G10890, AT3G56140, AT3G51660, AT5G42350, AT5G44572, PIP2A, AT5G56850, AT1G35645, ENGase85B, AT2G17860, AT1G77750, AT2G13150, LTP2, TCP12, ZIP7, AT2G33490, AT4G04392, ABCC1, ABCG43, AT1G28180, AT3G15720, CIPK20, AT1G31310,
AT1G27220, AT1G81001, ATMAK3, AT1G70790, AT1G48220, AT3G43220, AT5G18640, AT3G05858, AT1G28060, AT3G23910, AT3G44570, CIPK12, AT3G58193, AT2G46640, XIG, AT5G56368, AT3G29690, AT3G05932, AT4G18501, BUG22, AT1G66320, bHLH39, AT5G56865, CBP60G, AT2G06910,
AT3G48640, RIC10, AT5G55132, AT2G24735, LBD5, AT2G40081, AT2G27320, AT1G29025, AT4G25790, DOT4, AT1G02080, AT1G55200, WIP5, AT1G23910, LRP1, AT5G39220, AT3G56580, PLP8, ACA6, SULTR3;4, AT5G57570, AT2G15330, AT1G18130, AT5G12260, ARABIDILLO-1,
SPA2, CDPK9, GS1, AT1G47670, AT1G19410, AT3G27331, ACR3, AT2G43850, AT2G25190, AT5G13940, SOG1, AT1G50100, AT5G64572, AT5G38220, AT5G65910, AT1G76590, MSRB2, WDR5a, AT3G59610, DMS11, AT4G28240, AT3G01380, AT1G05520, AT1G51370, AT1G67130,
AT3G07830, AT2G45500, AT3G31320, CLE8, AT1G30580, AT5G63150, AT1G20120, AT2G23945, AT5G61680, GASA2, AT3G26922, AT4G37022, AGP21, AT5G38230, AT5G46600, AT1G36010, SUT2, AT1G66710, AT5G09672, AT2G31240, AT1G03710, UBC25, AT1G51330, AT3G50940, AT3G01185,
GLTP2, AT2G28360, AT5G24180, RIPK, ATMS1, AT5G53205, ASY2, AT3G44005, PPOX, FK, AT5G49170, TRANS11, AT5G40720, AT1G47610, AT1G77500, HSP81-2, NAC073, AT2G18860, SUVH7, SADHU1-2, PUP1, MBAC1, AT1G67900, HMT-1, FTRA2,
AT4G30370, AT2G15240, AT3G50130, AT3G60610, AT3G44330, AT3G04660, AT2G03560, AT4G11350, AT2G24550, MEE53, AT5G54420, AT5G19221, AT1G05340, VPS46.2, HHP1, AT1G30760, AT5G47928, AT1G32390, AT5G35860, AT3G48940, U2A', AT3G58640, AT3G45525, AT1G10745, AT2G06822,
AT1G57777, ELF8, AT1G54640, AT5G22792, AT5G46120, AOX1A, AT1G33600, EER4, AT1G62550, AT5G37440, AT1G51000, VLN5, OFP15, AT2G38730, AT4G16748, AT3G49070, TTN1, AT2G42150, AT5G26610, AT1G10530, AT2G14247, DPMS2, AT5G26622, SK10, AT3G45730,
APG12B, AT2G06860, XTH21, ZAR1, MYB114, AT4G02200, TADA, AT5G42470, AT1G24310, AT1G08670, RPP4, KIN1, AT3G45800, AT5G35353, AT1G78040, PSD, AT3G16060, AT4G08160, AT5G44820, MAP18, AT5G46520, UMAMIT12, AT4G14820, GMI1, AT1G26797,
AT3G28990, BIR1, AT3G48840, UGD2, AT5G40520, AT3G60238, FAAH, AT2G28810, AT5G06660, AT1G78800, AT2G03000, AT5G35730, AT3G52220, AT3G43730, LBD8, AT4G33780, AT4G22450, AT2G17723, AT3G26820, AT3G57580, AT2G13770, AT2G35120, AT2G34000, AT5G28400, AT1G50740,
AT2G40910, ADT5, SCRL20, AMK2, GolS10, AT4G17010, XCP2, AT5G02980, RIP5, AT1G32780, AT3G49550, AT3G17261, GSTU10, AT2G24030, ABS2, AT4G08450, AT5G25790, AT1G64035, AT5G55620, CSY2, LBD23, AT1G61830, DOG1, GDU1, AT1G27595,
AT5G35805, AT3G48346, NSN1, YAK1, AT4G25330, CCL, SOM, SNRK2.2, AT5G27760, AT1G07100, AT2G05680, CRF3, scpl31, UBP26, UMAMIT36, AT5G62950, AT5G56310, AT5G24070, AT5G60615, AT3G22470, AT1G12845, AT3G27870, CYP71B13, AT3G10240, AT2G43210,
RBR1, AT3G26460, AT5G28635, AT3G06433, AT3G26010, AT3G49307, AT5G13548, AT5G32440, USPL1, AT1G78830, AT1G20300, UBP2, AT4G06498, AT2G42130, AT3G22421, AT3G42803, DRM2, AT5G03430, AT3G11600, AT4G19620, RCI3, AT4G28140, RLP4, AT2G06095, AGL20,
AT1G28190, AT5G63350, AT5G18910, OPT1, AT5G14410, AT1G21960, LDL1, NHL8, ABI5, AT1G15130, GAE4, AT2G01820, FTSH6, AT3G43436, AT1G52200, ERCC1, AT1G70630, TRH1, AT3G30187, LECRKA4.3, AT5G51500, AT2G38250, AGL12, UGT73B1, ckl7,
AT1G62500, RAP2.2, RCAR3, ATCSLB05, AT5G51570, AT2G40290, AT3G03680, AT4G27850, AT1G43690, AT5G49465, AT1G25370, NodGS, AT3G11450, AT5G52415, MIR319c, CLUB, FAB1B, MLP328, AT3G52900, DEG1, HPT1, AT1G52350, AT5G06700, AT5G14020, AT3G30740,
AT1G66860, AT5G62900, GNC, AT3G27325, RTFL8, AT2G11690, UAP56a, RING1B, NPX1, AT4G03816, AT5G37690, AT2G41770, PUM17, AT4G31350, AT5G47830, SHP1, AT2G04580, AT1G32650, AT5G06380, GI, AT1G59970, AT5G24810, MSS1, GLL22, AT1G58602,
MKK3, RIP1, AT5G35606, AT5G41630, ATHSP22.0, BGLU24, AT2G04050, AT5G38910, ArRABA1h, AT2G25690, AT3G12040, AT1G07590, AT3G04360, AT3G04715, SWEET2, RGS1, ATHB13, ANK1, GLY2, bZIP6, UBC33, ACHT1, DRD1, AT4G22214, ABCA3,
AT5G40710, UBC16, AT5G41470, AT3G04550, HSPRO2, AT5G38810, AT3G11380, CIPK16, BAM6, AT3G16510, POK2, TET4, AT3G04820, AT2G03540, emb1138, AT1G51250, AT5G35970, AT2G14510, AT1G28240, SWEET9, AT4G29100, AT5G37478, AT3G56200, GTE6, AT5G17270,
AT1G61170, AT1G50732, AT3G07010, ADT1, emb2386, AT1G43781, ROPGEF5, TAAC, UBQ7, AT5G45350, AT5G03310, AT5G39785, AT3G43402, GSK1, AT4G30240, MGD1, AT2G37050, MIR391, D6PK, AT4G19112, cwINV4, AT2G45434, LBD40, AT3G14670, AT2G43420,
RPT2, AT4G04690, AT4G06678, LAX2, AT2G16990, AT1G63660, AT3G22750, AT3G49200, FRO1, AT5G52380, SEC5A, FRO6, AT1G23510, AT2G28085, PIFI, AT2G25920, AT2G15580, AT5G54520, AT3G49950, AT5G65687, SHOT1, AT3G30345, AT1G22767, NPC3, AT4G32475,
AT2G05160, OFP10, AT1G18660, FRS4, CDC48B, AT2G43490, AT5G15680, GSTU1, AT4G14403, AT2G47010, UBP20, PUP11, AT1G62820, CYP76C6, AT5G36980, AT1G14190, AT5G45850, ABCD2, GLIP7, GUS3, GDU4, AT3G57020, CYP78A9, PME31, PDE338,
AT3G29805, SEC1A, AT4G04245, APK2A, AT4G34400, AT3G57750, ARR11, AT3G11720, ELF6, AT3G26450, ATE2F2, AT5G61350, AT1G06149, SAM-2, AT4G40065, AT4G01925, DL1, AFH14, AT3G33572, AT2G02870, AT2G46550, AT1G66450, DAA1, AT5G01850, NYE1,
SFH3, AT5G66840, AT3G19360, SGT1B, AT1G61490, AT5G22430, AT5G26830, PECT1, HAT22, AT3G01230, AT3G31920, AT5G18750, MUR4, BET10, MKP1, AT4G34065, XPB1, AT2G17115, AT5G39730, CIL, AT1G13240, MLO1, AT1G23450, AT3G02280, AT5G36260,
ATK5, AT2G32030, ROPGEF7, AT4G10201, AGL72, AT1G20490, AT5G26749, AT2G19420, AT1G09645, RLP25, FKF1, U2AF35B, AT3G44171, MOT1, AT5G43405, AT3G10590, AT2G01640, LINC1, LCR17, ABCG38, AT2G16300, AT5G25400, AT1G48340, ARAC5, AT1G28305
